L-745870
Homo sapiens, Probes & Drugs

Targets (32):
- HTR1A (5-hydroxytryptamine receptor 1A): biochemical pActivity 5.14
- ADRA2A (adrenoceptor alpha 2A): biochemical pActivity 6.77
- CACNA1C (calcium voltage-gated channel subunit alpha1 C): biochemical pActivity 5.05
- POLB (DNA polymerase beta): biochemical pActivity 4.4
- HTR2A (5-hydroxytryptamine receptor 2A): biochemical pActivity 6.7
- TSHR (thyroid stimulating hormone receptor): biochemical pActivity 4.8
- ALOX15 (arachidonate 15-lipoxygenase): biochemical pActivity 4.8
- HTR2B (5-hydroxytryptamine receptor 2B): biochemical pActivity 6.7
- HTR6 (5-hydroxytryptamine receptor 6): biochemical pActivity 5.78
- DRD2 (dopamine receptor D2): biochemical pActivity 6.02; cellular pActivity 5.14
- PMP22 (peripheral myelin protein 22): biochemical pActivity 4.02
- AMPC: biochemical pActivity 4.95
- CACNA1F (calcium voltage-gated channel subunit alpha1 F): biochemical pActivity 5.05
- DRD4 (dopamine receptor D4): antagonist; biochemical pActivity 9.41; cellular pActivity 7.85
- CACNA1S (calcium voltage-gated channel subunit alpha1 S): biochemical pActivity 5.05
- CACNA1D (calcium voltage-gated channel subunit alpha1 D): biochemical pActivity 5.05
- CHRM1 (cholinergic receptor muscarinic 1): biochemical pActivity 4.75
- CYP1A2 (cytochrome P450 family 1 subfamily A member 2): biochemical pActivity 4.8
- DRD3 (dopamine receptor D3): biochemical pActivity 5.64; cellular pActivity 5.15
- NFKB1 (nuclear factor kappa B subunit 1): biochemical pActivity 4.55
- CYP3A4 (cytochrome P450 family 3 subfamily A member 4): biochemical pActivity 4.9
- ADRA2C (adrenoceptor alpha 2C): biochemical pActivity 6.64
- LMNA (lamin A/C): biochemical pActivity 8.3
- CYP2D6 (cytochrome P450 family 2 subfamily D member 6 (gene/pseudogene)): biochemical pActivity 4.95
- HIF1A (hypoxia inducible factor 1 subunit alpha): biochemical pActivity 4.9
- ADRA2B (adrenoceptor alpha 2B): biochemical pActivity 6.8
- HTR7 (5-hydroxytryptamine receptor 7): biochemical pActivity 6.64
- SIGMAR1 (sigma receptor chaperone 1): biochemical pActivity 6.94
- ADRA1A (adrenoceptor alpha 1A): biochemical pActivity 5.66
- HTR2C (5-hydroxytryptamine receptor 2C): biochemical pActivity 6.7
- ADRA1B (adrenoceptor alpha 1B): biochemical pActivity 5.54
- DRD1 (dopamine receptor D1): biochemical pActivity 5.0; cellular pActivity 5.0
